H3-H4 histone complex chaperone activity
Arabidopsis thaliana, Gene Ontology annotations

A histone chaperone that carries a H3-H4 histone complex.

Identifier: GO:0000510
Synonyms: H3-H4 histone carrier activity
Parent terms: is a histone chaperone activity
Aspect: molecular function
Evidence codes: IBA biological aspect of ancestor

Genes annotated directly (1):
- FAS1 (chromatin assembly factor-1 (FASCIATA1) (FAS1)): enables, IBA
